microRNA set: Pericardium
Species: Rattus norvegicus
Database: miEAA, miRWalk Organs mature

microRNAs (1):
rno-miR-31a-5p
